Organism: Candida tropicalis MYA-3404
Source: Gene Ontology annotations
Aspect: molecular function
Evidence codes: IEA electronic annotation

Genes annotated directly: enables, IEA (5):
CDC60, CTRG_00760, ILS1, NAM2, VAS1

GO term: aminoacyl-tRNA deacylase activity
The hydrolysis of an incorrectly aminoacylated tRNA.
Identifier: GO:0002161
Synonyms: aminoacyl-tRNA editing activity
Parent terms: is a carboxylic ester hydrolase activity; is a catalytic activity, acting on a tRNA; is a deacylase activity
